Head Banging
Homo sapiens, Harmonizome dataset DisGeNET Gene-Phenotype Associations

Link: https://www.disgenet.org/browser/0/1/0/C0018672
Set type: phenotype
Association: gene-phenotype associations curated from genetic association studies
Measurement: genetic association by data aggregation from genome-wide association and other genetic association studies

Genes (7):
TRIP12, PTCH1, MECP2, CRH, MEF2C, RAI1, TRH
